Organism: Danio rerio
Source: Gene Ontology annotations
Aspect: molecular function
Evidence codes: IBA biological aspect of ancestor; IEA electronic annotation; ISS sequence or structural similarity

Genes annotated directly (3):
- sestd1 (SEC14 and spectrin domains 1): enables, IBA
- sap30l (sap30-like): enables, ISS
- golph3b (golgi phosphoprotein 3b): enables, IEA; IBA

Genes annotated directly: enables, IEA (4):
arfip1 arfip2a arfip2b golph3l

GO term: phosphatidylinositol-4-phosphate binding
Binding to phosphatidylinositol-4-phosphate, a derivative of phosphatidylinositol in which the inositol ring is phosphorylated at the 4' position.
Identifier: GO:0070273
Parent terms: is a anion binding; is a phosphatidylinositol phosphate binding
